Organism: Saccharomyces cerevisiae S288C
Source: Gene Ontology annotations
Aspect: cellular component
Evidence codes: IDA direct assay; NAS non-traceable author statement

Genes annotated directly (6):
- CAB2 (phosphopantothenate--cysteine ligase CAB2): part of, IDA PMID:23789928; NAS PMID:23789928
- CAB3 (phosphopantothenoylcysteine decarboxylase complex subunit CAB3): part of, IDA PMID:23789928; NAS PMID:23789928
- CAB4 (putative pantetheine-phosphate adenylyltransferase): part of, IDA PMID:23789928; NAS PMID:23789928
- CAB5 (putative dephospho-CoA kinase): part of, IDA PMID:23789928; NAS PMID:23789928
- SIS2 (phosphopantothenoylcysteine decarboxylase complex subunit SIS2): part of, IDA PMID:23789928
- VHS3 (phosphopantothenoylcysteine decarboxylase complex subunit VHS3): part of, IDA PMID:23789928

GO term: CoA-synthesizing protein complex
A multisubunit complex likely involved in the synthesis of coenzyme A (CoA). In S. cerevisiae, the complex consists of at least Cab2, Cab3, Cab4 and Cab5 but may also include Sis2 and Vhs3. The latter subunits are shared by the GO:0071513 phosphopantothenoylcysteine decarboxylase complex that catalyses the third step of the coenzyme A (CoA) biosynthetic pathway.
Identifier: GO:1990143
Synonyms: CoA-SPC; coenzyme A-synthesizing protein complex
Parent terms: is a catalytic complex
